Organism: Canis lupus familiaris
Source: Gene Ontology annotations
Aspect: molecular function
Evidence codes: IBA biological aspect of ancestor; IEA electronic annotation

Genes annotated directly: enables, IBA; IEA (8):
HTR6, HRH3, HRH2, HTR2A, P2RY11, HTR2C, HTR2B, HRH4

Genes annotated directly: enables, IEA (7):
CHRM1, CHRM2, CHRM3, CHRM4, CHRM5, CHRNE, HRH1

Genes annotated directly: enables, IBA (10):
HTR5A, ADRB3, HTR1A, A0A8I3NAA7, HTR1B, HTR1E, LOC106560021, HTR1D, HTR7, HTR1F

Further genes annotated to more specific terms (69):
- ANXA9 (annexin A9)
- CHRNA1
- CHRNA10
- CHRNA2
- CHRNA3
- CHRNA4
- CHRNA5
- CHRNA6
- CHRNA7
- CHRNA9
- CHRNB1
- CHRNB2
- CHRNB3
- CHRNB4
- CHRND
- CHRNG
- DRD1
- DRD2
- DRD3
- DRD4
- DRD5
- GABRA1
- GABRA2
- GABRA3
- GABRA4
- GABRA5
- GABRB1
- GABRB2
- GABRB3
- GABRD
- GABRE
- GABRG1
- GABRG2
- GABRG3
- GABRP
- GABRQ
- GLRA1
- GLRA2
- GLRA3
- GLRA4
- GLRB
- GPR158
- GRIA1
- GRIA2
- GRIA3
- GRIA4
- GRID1
- GRID2
- GRIK2
- GRIK3
- GRIK5
- GRIN1
- GRIN2A
- GRIN2B
- GRIN2C
- GRIN2D
- GRIN3A
- GRIN3B
- GRM1
- HTR3A
- HTR3B
- HTR3C
- HTR3E
- KCTD12 (potassium channel tetramerization domain containing 12)
- KCTD16 (potassium channel tetramerization domain containing 16)
- KCTD21 (potassium channel tetramerization domain containing 21)
- KCTD8 (potassium channel tetramerization domain containing 8)
- LOC478649
- LOC488101

GO term: neurotransmitter receptor activity
Combining with a neurotransmitter and transmitting the signal to initiate a change in cell activity.
Identifier: GO:0030594
Parent terms: is a signaling receptor activity
Child terms with annotated genes: benzodiazepine receptor activity (1); transmitter-gated channel activity (58); postsynaptic neurotransmitter receptor activity (29); G protein-coupled neurotransmitter receptor activity (13)
